Organism: Homo sapiens
Source: miEAA, NPInter mature

microRNAs (1):
hsa-miR-182-3p

microRNA set: RP11-119F7.5
